Organism: Mus musculus
Source: MSigDB 2026.2.Mm, GO biological process

Members (104):
- Actr10 (ARP10 actin-related protein 10)
- Agbl4 (ATP/GTP binding protein-like 4)
- Agtpbp1 (ATP/GTP binding protein 1)
- Ank3 (ankyrin 3, epithelial)
- Ap3b1 (adaptor-related protein complex 3, beta 1 subunit)
- Ap3b2 (adaptor-related protein complex 3, beta 2 subunit)
- Ap3d1 (adaptor-related protein complex 3, delta 1 subunit)
- Ap3m1 (adaptor-related protein complex 3, mu 1 subunit)
- Ap3m2 (adaptor-related protein complex 3, mu 2 subunit)
- Ap3s1 (adaptor-related protein complex 3, sigma 1 subunit)
- Ap3s2 (adaptor-related protein complex 3, sigma 2 subunit)
- App (amyloid beta precursor protein)
- Arl8a (ADP-ribosylation factor-like 8A)
- Arl8b (ADP-ribosylation factor-like 8B)
- Armc10 (armadillo repeat containing 10)
- Armcx1 (armadillo repeat containing, X-linked 1)
- Armcx2 (armadillo repeat containing, X-linked 2)
- Armcx3 (armadillo repeat containing, X-linked 3)
- Armcx6 (armadillo repeat containing, X-linked 6)
- Atg16l1 (autophagy related 16 like 1)
- Atg5 (autophagy related 5)
- Bloc1s1 (biogenesis of lysosomal organelles complex-1, subunit 1)
- Bloc1s2 (biogenesis of lysosomal organelles complex-1, subunit 2)
- Bloc1s3 (biogenesis of lysosomal organelles complex-1, subunit 3)
- Bloc1s4 (biogenesis of lysosomal organelles complex-1, subunit 4, cappuccino)
- Bloc1s5 (biogenesis of lysosomal organelles complex-1, subunit 5, muted)
- Bloc1s6 (biogenesis of lysosomal organelles complex-1, subunit 6, pallidin)
- Borcs5 (BLOC-1 related complex subunit 5)
- Bsn (bassoon)
- Caly (calcyon neuron-specific vesicular protein)
- Cnih2 (cornichon family AMPA receptor auxiliary protein 2)
- Cttn (cortactin)
- Dlg2 (discs large MAGUK scaffold protein 2)
- Dst (dystonin)
- Dtnbp1 (dystrobrevin binding protein 1)
- Dync1h1 (dynein cytoplasmic 1 heavy chain 1)
- Fez1 (fasciculation and elongation protein zeta 1)
- Flot2 (flotillin 2)
- Hap1 (huntingtin-associated protein 1)
- Hdac6 (histone deacetylase 6)
- Hif1a (hypoxia inducible factor 1, alpha subunit)
- Hnrnpu (heterogeneous nuclear ribonucleoprotein U)
- Hsbp1 (heat shock factor binding protein 1)
- Hspa8 (heat shock protein family A (Hsp70) member 8)
- Hspb1 (heat shock protein family B (small) member 1)
- Htt (huntingtin)
- Kif17 (kinesin family member 17)
- Kif1a (kinesin family member 1A)
- Kif1b (kinesin family member 1B)
- Kif1c (kinesin family member 1C)
- Kif21a (kinesin family member 21A)
- Kif21b (kinesin family member 21B)
- Kif2a (kinesin family member 2A)
- Kif3a (kinesin family member 3A)
- Kif3b (kinesin family member 3B)
- Kif5a (kinesin family member 5A)
- Kif5b (kinesin family member 5B)
- Kif5c (kinesin family member 5C)
- Kifap3 (kinesin-associated protein 3)
- Kifc2 (kinesin family member C2)
- Klc1 (kinesin light chain 1)
- Klc2 (kinesin light chain 2)
- Klc3 (kinesin light chain 3)
- Klc4 (kinesin light chain 4)
- Madd (MAP-kinase activating death domain)
- Map1a (microtubule-associated protein 1 A)
- Map2 (microtubule-associated protein 2)
- Map6 (microtubule-associated protein 6)
- Mapk8ip3 (mitogen-activated protein kinase 8 interacting protein 3)
- Mapt (microtubule-associated protein tau)
- Mecp2 (methyl CpG binding protein 2)
- Mgarp (mitochondria localized glutamic acid rich protein)
- Myo5a (myosin VA)
- Ndel1 (nudE neurodevelopment protein 1 like 1)
- Nefh (neurofilament, heavy polypeptide)
- Nefl (neurofilament, light polypeptide)
- Nefm (neurofilament, medium polypeptide)
- Neto1 (neuropilin (NRP) and tolloid (TLL)-like 1)
- Pafah1b1 (platelet-activating factor acetylhydrolase, isoform 1b, subunit 1)
- Pura (purine rich element binding protein A)
- Rab17 (RAB17, member RAS oncogene family)
- Rab21 (RAB21, member RAS oncogene family)
- Rab27b (RAB27B, member RAS oncogene family)
- Rabgef1 (RAB guanine nucleotide exchange factor (GEF) 1)
- Rufy3 (RUN and FYVE domain containing 3)
- Rufy4 (RUN and FYVE domain containing 4)
- Septin9 (septin 9)
- Sfpq (splicing factor proline/glutamine rich (polypyrimidine tract binding protein associated))
- Snapin (SNAP-associated protein)
- Sod1 (superoxide dismutase 1, soluble)
- Spast (spastin)
- Spg11 (SPG11, spatacsin vesicle trafficking associated)
- Spg7 (SPG7, paraplegin matrix AAA peptidase subunit)
- Stau1 (staufen double-stranded RNA binding protein 1)
- Stau2 (staufen double-stranded RNA binding protein 2)
- Sybu (syntabulin (syntaxin-interacting))
- Terf2 (telomeric repeat binding factor 2)
- Tmem108 (transmembrane protein 108)
- Tmem230 (transmembrane protein 230)
- Trak1 (trafficking protein, kinesin binding 1)
- Trak2 (trafficking protein, kinesin binding 2)
- Trim46 (tripartite motif-containing 46)
- Uchl1 (ubiquitin carboxy-terminal hydrolase L1)
- Wasf1 (WASP family, member 1)

Gene set: GOBP_AXO_DENDRITIC_TRANSPORT
axo-dendritic transport
Exact source: GO:0008088
